Organism: Mus musculus
Source: MSigDB 2026.2.Mm, GO biological process

Members (537):
Abca7, Abl1, Abl2, Ackr3, Acta2, Adam17, Adam8, Adam9, Adcyap1, Adora1, Adora2a, Adra1a, Adra1b, Adra2a, Adra2b, Adra2c, Adrb2, Adrb3, Ager, Agt, Ajuba, Akap12, Akap13, Alkal1, Alkal2,
Alox12b, Alox15, Angpt1, Apela, Apoe, App, Ar, Arhgap8, Arhgef5, Arl6ip5, Arrb1, Arrb2, Atp6v0c, Avpi1, Avpr1b, Axin1, Bank1, Bcar3, Birc7, Bmp2, Bmp4, Bmper, Bnip2, Braf, C1qtnf1,
C1qtnf2, C1qtnf3, C3, C5ar1, Calcr, Camk2d, Card9, Cartpt, Casr, Cav2, Cavin3, Ccdc88c, Ccl19, Ccl21a, Ccl21b, Ccl3, Ccn2, Ccnq, Ccr1, Ccr1l1, Ccr2, Ccr7, Cd27, Cd36, Cd3e,
Cd4, Cd40, Cd44, Cd74, Cd81, Cd84, Cdc42, Cdh2, Cdk10, Cdon, Ceacam1, Cflar, Chi3l1, Chrna7, Cib1, Clec7a, Cmtm7, Cntf, Cracr2a, Crhr2, Cripto, Crk, Crkl, Csf1r, Csk,
Cspg4, Ctnnb1, Cx3cl1, Cxcl12, Cxcl17, Cxcr4, Cysltr2, Dab2, Dab2ip, Dcc, Ddr2, Dennd2b, Dhx33, Dixdc1, Dkk1, Dnajc27, Dok4, Dok5, Drd2, Drd4, Dsc2, Dstyk, Dusp15, Dusp19, Dusp22,
Dvl2, Dvl3, Eda2r, Edar, Edn1, Edn3, Ednra, Efna1, Egf, Egfr, Eif2ak2, Epgn, Epha4, Epha8, Epo, Epor, Erbb2, Erbb3, Erbb4, Ern1, Ern2, Erp29, Esr1, Esr2, Ezh2,
F2r, F2rl1, Fbxw7, Fcer1a, Fcgr2b, Fermt2, Ffar4, Fga, Fgb, Fgd2, Fgd4, Fgf1, Fgf10, Fgf15, Fgf16, Fgf17, Fgf18, Fgf2, Fgf20, Fgf21, Fgf22, Fgf23, Fgf3, Fgf4, Fgf5,
Fgf6, Fgf7, Fgf8, Fgf9, Fgfbp3, Fgfr1, Fgfr2, Fgfr3, Fgfr4, Fgg, Flt1, Flt4, Fpr2, Fpr3, Frs2, Fshr, Fzd10, Fzd4, Fzd5, Fzd7, Fzd8, Gab1, Gadd45a, Gadd45b, Gadd45g,
Garem1, Gas6, Gcg, Gcnt2, Gdf15, Gdf6, Gfral, Ghr, Ghrl, Glipr2, Gm28040, Gnai2, Gpbar1, Gper1, Gpnmb, Gpr183, Gpr37, Gpr37l1, Gpr39, Gpr55, Grk2, Grm1, Grm4, Grm5, Gsdme,
Gsn, Hand2, Havcr2, Hcrtr1, Hgf, Hipk2, Hmgb1, Hmgcr, Hras, Htr2a, Htr2b, Htr2c, Iapp, Icam1, Igf1, Igf1r, Igf2, Igfbp3, Igfbp4, Igfbp6, Ighe, Ighm, Il11, Il1a, Il1b,
Il1r1, Il1rap, Il1rn, Il3, Il34, Il6, Il6ra, Ilk, Inava, Inhba, Ins1, Ins2, Insr, Iqgap1, Iqgap3, Irak1, Itga1, Itgb3, Itpripl1, Jak2, Jcad, Jun, Kcnn4, Kdr, Kiss1r,
Kit, Kitl, Kl, Klb, Klhdc10, Kras, Ksr1, Ksr2, Lamtor1, Lamtor2, Lamtor3, Laptm5, Lat, Lck, Lep, Lepr, Lif, Lilra5, Lmnb1, Lpar1, Lpar2, Lpar3, Lrp1, Lrrk2, Ltbr,
Lyn, Madd, Maged1, Magi3, Map2k1, Map2k3, Map2k4, Map2k6, Map2k7, Map3k1, Map3k10, Map3k11, Map3k12, Map3k3, Map3k4, Map3k5, Map3k7, Map4k1, Map4k2, Map4k4, Mapk3, Mapk8ip1, Mapk8ip2, Mapk8ip3, Mapkbp1,
Marco, Mbip, Mc5r, Mef2c, Met, Mfhas1, Mid1, Mif, Mink1, Mos, Mst1r, Mt3, Mturn, Muc20, Myd88, Mydgf, Myh9, Myoc, Naip1, Naip2, Naip5, Naip6, Nampt, Nck1, Ndrg4,
Ndst1, Necab2, Nek10, Nelfe, Nenf, Ngf, Ngfr, Nkd1, Nmnat1, Nod1, Nod2, Nodal, Notch1, Notch2, Nox1, Nox4, Npnt, Nps, Npsr1, Nptn, Npy, Npy5r, Nqo2, Nr2c2, Nrg1,
Nrk, Nrp1, Nrxn1, Ntf3, Ntrk1, Ntrk2, Ntrk3, Ntsr2, Oprk1, Oprm1, Or2at4, Osm, P2rx7, P2ry1, P2ry6, Pdcd10, Pde6g, Pde6h, Pde8a, Pde8b, Pdgfa, Pdgfb, Pdgfc, Pdgfd, Pdgfra,
Pdgfrb, Pecam1, Peli2, Phb1, Phb2, Pik3cg, Pik3r5, Pik3r6, Pja2, Pla2g5, Plcb1, Plcg2, Ppia, Prdx2, Prkca, Prkcd, Prkce, Prkcz, Prkd2, Prok1, Prxl2c, Psap, Psen1, Pten, Ptger2,
Ptger4, Ptk2b, Ptpn1, Ptpn11, Ptpn22, Ptprc, Ptprj, Pycard, Raf1, Ramp3, Rap1a, Rap1b, Rapgef1, Rapgef2, Rara, Rasgrf1, Rasgrp1, Rassf2, Rb1cc1, Rell1, Rell2, Ret, Ripk1, Ripk2, Rit2,
Rnf13, Robo1, Rock1, Rock2, Ror2, Ryk, Sash1, Scimp, Sema4c, Sema7a, Serpinf2, Sh3rf1, Sh3rf2, Sh3rf3, Shc1, Slamf1, Slc30a10, Slco3a1, Sod1, Sorbs3, Sox2, Spag9, Sphk1, Spi1, Spry2,
Src, Sstr4, Stk25, Stk3, Stk39, Syk, Tab1, Taok1, Taok2, Taok3, Tbx1, Tek, Tff2, Tgfa, Tgfb1, Tgfb2, Tgfb3, Thbs1, Thpo, Tiam1, Timp2, Tirap, Tlr2, Tlr3, Tlr4,
Tlr6, Tlr9, Tnf, Tnfaip8l3, Tnfrsf11a, Tnfrsf19, Tnfsf11, Tnik, Tpbg, Tpd52l1, Traf2, Traf4, Traf6, Traf7, Trem2, Trim12c, Trim30a, Trim30c, Trim30d, Trim5, Trp73, Trpv4, Unc5cl, Vangl2, Vegfa,
Vegfb, Wnt16, Wnt4, Wnt5a, Wnt7a, Wnt7b, Wwc1, Xiap, Zap70, Zc3h12a, Zeb2, Zfp622

Set: GOBP_POSITIVE_REGULATION_OF_MAPK_CASCADE
positive regulation of MAPK cascade
Exact source: GO:0043410
